Organism: Homo sapiens
Source: GenCC gene-disease validity submissions

Genes (1):
- BIN1 (bridging integrator 1): moderate (autosomal recessive, Ambry Genetics); strong (autosomal recessive, Labcorp Genetics (formerly Invitae)) PMID:12773571 PMID:17676042; definitive (autosomal recessive, G2P) PMID:17676042 PMID:20142620; strong (semidominant, PanelApp Australia) PMID:17676042 PMID:25260562

Disease: myopathy, centronuclear, 2
Identifier: MONDO:0009709
